Transcription factor: NHLH2 (nescient helix-loop-helix 2)
Species: Homo sapiens
Database: ChEA3 tissue library, lung
Content: genes co-expressed with the factor in samples of this tissue

Co-expressed genes (300):
STMN4, FERD3L, BARHL1, GK2, RGS8, EPHA8, KIF5C, NEUROD6, PPP1R17, CACNA1B, AC092159.1, IGLVIVOR22-1, GRM4, ATP1A3, INSM1, CNGB3, UNC5A, TLCD3B, ATP2B3, RIMS4, INSRR, CHD5, SCG3, DCX, OR10R2,
IGFBPL1, UNC13A, CNTNAP2, SNAP91, SLC17A6, ZIC5, NRXN1, PPM1E, SLC6A5, SPATA31E1, BSN, STXBP5L, ELAVL2, THSD7B, TMOD2, DCC, KCNQ2, SCRT1, SSTR3, EML6, ANKRD34C, EBF3, GABRB2, MAPT, SYP,
GNAO1, PGBD5, KIF5A, GRM2, XKR7, OR10R3P, UNC79, CNTN2, JPH4, TRIM9, DSCAM, ADAM22, NETO1, CAMKV, CCDC177, TTBK1, KCNC1, TMEM151B, CBLN1, DPY19L2P1, NRXN2, VWA5B2, RPS6KL1, NCAN, ZIC2,
CARMIL3, SSTR2, ARHGEF4, CUX2, CADPS, GDAP1L1, NWD2, SPTBN4, SLC18A1, SNCB, SACK1F, KIF1A, DNAH8, CKM, ARL10, ZAN, MPPED1, CPLX1, GABRR3, SLC22A8, KSR2, RP3-403A15.5, TCP10L3, TBC1D29P, KCNK12,
TOPAZ1, PRIMA1, OR11A1, ZDHHC22, GOLGA6A, REDIC1, TBC1D24, FOXD4L5, RP11-402K9.1, BTBD17, FAM27E3, MYOD1, ANK2, RPL3L, NEUROD4, KCND2, TMEM121B, DUX4L26, MTCO1P1, KNOP1P5, TUB, ANKRD20A8P, RGSL1, OR4A14P, CRABP1,
LPA, CECR7, TEX9, GOLGA8CP, CACNA1S, DPY19L2P2, CCDC188, GNG3, ZNF705G, ABCC12, OPRD1, LINC02898, KCNJ6, LRTM3, GLIPR1L2, UGT8, AC079355.1, CDC27P3, USP17L11, SCN10A, GABRG3, CABP7, DLGAP2, AC008565.1, EYS,
INHBE, ST8SIA3, VWA5B1, CT476828.20, TTC7B, RP11-526A4.1, LRRC7, TECTA, GRAMD4P7, MPPED2, CDC27P1, DUX4L16, USH2A, TTC9B, RP11-74M13.4, PCDH8, PPFIA2, TECRL, EPPIN, LDHAL6CP, PATE4, TBC1D32, MYT1L, KCNK16, DYNAP,
CHRND, AC105342.1, BCL7A, ANKRD20A3P, DCHS2, UTS2B, PPFIA4, UNC80, CT476828.21, CT476828.5, PCARE, L2HGDH, PRAMEF10, DUX4L19, SLC22A25, GOLGA8K, CES3, AP002962.1, RP11-308D16.2, SV2B, SLC8A2, GADL1, MED9, SLC7A14, HTRA4,
ZNF519, GALNTL6, ABCC13, TTLL7, ATP5F1AP10, FAM135B, SV2C, GSG1, RP11-192H23.4, CSMD2, RIPPLY2, IGFL4, RP11-153M7.3, MAST1, SYCP1, RGMA, USP17L6P, GYG2P1, LRRTM4, RP11-203I2.2, CDK5R1, FAM120C, MEP1B, RIMBP2, SCAMP5,
RP11-432M8.5, DNM1P46, CSRNP3, B3GAT1, LHFPL4, HTN3, APOL4, ACADSB, BEST3, CELF3, RP1-76C18.1, KLHL33, HUNK, FAM90A24, CNTN5, SLCO1A2, MGAT4C, RP11-574M7.1, ZSCAN30, GOLGA8F, CYP2E1, GABRG1, EFCAB3, AC008072.1, XRCC2,
HTN1, ZNF670-ZNF695, AL023806.1, ACSM2A, NEUROD1, PTCHD4, GRIN2B, OR7E94P, MROH7, USP17L2, RAB6C-AS1, HERC2P4, TSHR, RDH16, PKD1L1, NTN3, SULT1C5P, MYH4, SLC35F4, CRYBB2P1, USP17L7, CYB5R4, CCDC169, PACRGL, C4BPB,
POTEC, SNTB1, SKINT1L, FAR2P1, RP5-1063M23.3, MTARC1, TMEM63C, KATNAL2, STK33, DUSP26, SPP2, CACNB4, NXNL2, RP11-47I22.4, CHP2, AC009299.4, OTUD7A, REXO1L1P, GNRHR2, ANKLE1, SRD5A1, FAM47E, CYB5R5, BBS5, ADH4
